Compound: DOTHIEPIN
Species: Homo sapiens
Database: Probes & Drugs

Targets (13):
- ADRA1A (adrenoceptor alpha 1A): biochemical pActivity 6.38
- ADRA2C (adrenoceptor alpha 2C): biochemical pActivity 7.92
- CHRM1 (cholinergic receptor muscarinic 1): biochemical pActivity 7.74
- CHRM2 (cholinergic receptor muscarinic 2): biochemical pActivity 6.96
- CHRM3 (cholinergic receptor muscarinic 3): biochemical pActivity 7.42
- CHRM4 (cholinergic receptor muscarinic 4): biochemical pActivity 7.21
- CHRM5 (cholinergic receptor muscarinic 5): biochemical pActivity 7.04
- HRH1 (histamine receptor H1): biochemical pActivity 8.4
- HTR1A (5-hydroxytryptamine receptor 1A): biochemical pActivity 5.4
- HTR2A (5-hydroxytryptamine receptor 2A): biochemical pActivity 6.82
- SLC6A2 (solute carrier family 6 member 2): biochemical pActivity 7.34
- SLC6A3 (solute carrier family 6 member 3): biochemical pActivity 5.27
- SLC6A4 (solute carrier family 6 member 4): biochemical pActivity 8.07
